Disease: ophthalmoplegia, external, with rib and vertebral anomalies
Species: Homo sapiens
Database: GenCC gene-disease validity submissions
Identifier: MONDO:0032565

Genes (1):
- MYF5 (myogenic factor 5): limited (autosomal recessive, Ambry Genetics); strong (autosomal recessive, Labcorp Genetics (formerly Invitae)) PMID:8918877 PMID:19531352; strong (autosomal recessive, PanelApp Australia) PMID:1423602 PMID:8918877; strong (autosomal recessive, G2P) PMID:29887215
